Organism: Rattus norvegicus
Source: Gene Ontology annotations
Aspect: biological process
Evidence codes: IEA electronic annotation; ISO sequence orthology; ISS sequence or structural similarity

Genes annotated directly (3):
- Setd2 (SET domain containing 2, histone lysine methyltransferase): involved in, IEA; ISO
- Vcp (valosin-containing protein): involved in, ISS; IEA; ISO
- Vcpip1 (valosin containing protein interacting protein 1): involved in, ISS; IEA; ISO

Further genes annotated to more specific terms (10):
- Aurkb (aurora kinase B)
- Cdk2 (cyclin dependent kinase 2)
- Cdk9 (cyclin-dependent kinase 9)
- Jak2 (Janus kinase 2)
- Pias4 (protein inhibitor of activated STAT, 4)
- Prkaca (protein kinase cAMP-activated catalytic subunit alpha)
- Rnf4 (ring finger protein 4)
- Sirt6 (sirtuin 6)
- Spi1 (Spi-1 proto-oncogene)
- Vrk1 (VRK serine/threonine kinase 1)

GO term: regulation of protein localization to chromatin
Any process that modulates the frequency, rate or extent of protein localization to chromatin.
Identifier: GO:1905634
Synonyms: regulation of protein localisation to chromatin
Parent terms: is a regulation of protein localization
Regulates: regulates protein localization to chromatin
Child terms with annotated genes: negative regulation of protein localization to chromatin (10); positive regulation of protein localization to chromatin (3)
